Organism: Mus musculus
Source: Mouse Genome Informatics, Mammalian Phenotype annotations of single-gene genotypes

Genes whose perturbation gives this phenotype (5):
- Alkbh1 (alkB homolog 1, histone H2A dioxygenase): Alkbh1<tm1Klng>/Alkbh1<tm1Klng> PMID:21072209
- Ccd (cleidocranial dysplasia): Ccd/Ccd<+> PMID:8270769
- Dkk1 (dickkopf WNT signaling pathway inhibitor 1): Dkk1<tm1Lmgd>/Dkk1<tm1Lmgd> PMID:11702953
- Tfap2a (transcription factor AP-2, alpha): Tfap2a<tm1Jae>/Tfap2a<+> PMID:11967920
- Tmem107 (transmembrane protein 107): Tmem107<tm1Lex>/Tmem107<tm1Lex> PMID:28954202

Phenotype: absent nasal bone
absence of either of two rectangular bone plates forming the bridge of the nose
Identifier: MP:0004473
Parent terms: is a abnormal nasal bone morphology; is a decreased facial bone number
